microRNA set: SERPINE1
Species: Homo sapiens
Database: miEAA, NPInter mature

microRNAs (100):
hsa-miR-10a-3p, hsa-miR-10b-3p, hsa-miR-1178-3p, hsa-miR-1197, hsa-miR-1208, hsa-miR-1229-3p, hsa-miR-1244, hsa-miR-1290, hsa-miR-130a-3p, hsa-miR-130b-3p, hsa-miR-134-5p, hsa-miR-143-3p, hsa-miR-148a-3p, hsa-miR-148b-3p, hsa-miR-149-3p, hsa-miR-152-3p, hsa-miR-181a-3p, hsa-miR-181b-5p, hsa-miR-1825, hsa-miR-186-3p, hsa-miR-18a-3p, hsa-miR-1911-3p, hsa-miR-193a-3p, hsa-miR-193b-3p, hsa-miR-196a-3p,
hsa-miR-196b-3p, hsa-miR-197-3p, hsa-miR-199a-3p, hsa-miR-199b-3p, hsa-miR-19a-3p, hsa-miR-19b-1-5p, hsa-miR-2110, hsa-miR-214-3p, hsa-miR-22-3p, hsa-miR-224-3p, hsa-miR-2355-5p, hsa-miR-301a-3p, hsa-miR-301b-3p, hsa-miR-302f, hsa-miR-30a-3p, hsa-miR-30b-3p, hsa-miR-30c-1-3p, hsa-miR-30d-3p, hsa-miR-30e-3p, hsa-miR-3118, hsa-miR-3136-5p, hsa-miR-3149, hsa-miR-3150a-3p, hsa-miR-3153, hsa-miR-3173-3p,
hsa-miR-3176, hsa-miR-3186-3p, hsa-miR-3201, hsa-miR-337-3p, hsa-miR-33a-3p, hsa-miR-342-3p, hsa-miR-34a-3p, hsa-miR-34c-3p, hsa-miR-421, hsa-miR-4269, hsa-miR-4272, hsa-miR-4295, hsa-miR-449a, hsa-miR-449b-3p, hsa-miR-452-3p, hsa-miR-454-3p, hsa-miR-4770, hsa-miR-486-3p, hsa-miR-488-3p, hsa-miR-497-3p, hsa-miR-514a-3p, hsa-miR-514b-3p, hsa-miR-517-5p, hsa-miR-518c-3p, hsa-miR-519a-3p,
hsa-miR-519b-3p, hsa-miR-519c-3p, hsa-miR-520g-3p, hsa-miR-524-3p, hsa-miR-541-3p, hsa-miR-544b, hsa-miR-548d-3p, hsa-miR-551b-3p, hsa-miR-552-3p, hsa-miR-558, hsa-miR-574-3p, hsa-miR-583, hsa-miR-590-3p, hsa-miR-597-5p, hsa-miR-6088, hsa-miR-609, hsa-miR-617, hsa-miR-624-3p, hsa-miR-654-3p, hsa-miR-656-3p, hsa-miR-765, hsa-miR-767-3p, hsa-miR-876-3p, hsa-miR-890, hsa-miR-944
